Organism: Homo sapiens
Source: Harmonizome dataset HMDB Metabolites of Enzymes
Set type: metabolite
Association: protein-metabolite associations by manual literature curation
Measurement: association by literature curation

Genes (25):
ABCC2, AFP, ALB, BLVRA, BLVRB, HMOX1, SLCO1B1, UGT1A1, UGT1A10, UGT1A3, UGT1A4, UGT1A5, UGT1A6, UGT1A7, UGT1A8, UGT1A9, UGT2A1, UGT2A3, UGT2B10, UGT2B11, UGT2B15, UGT2B17, UGT2B28, UGT2B4, UGT2B7

Gene list: Bilirubin
A member of the class of biladienes that is a linear tetrapyrrole, product of heme degradation. It is produced in the reticuloendothelial system by the reduction of biliverdin and transported to the liver as a complex with serum albumin. (Chemical Entities of Biological Interest Ontology, CHEBI_16990)
Link: http://www.hmdb.ca/metabolites/HMDB00054
